variegate porphyria
Homo sapiens, GenCC gene-disease validity submissions

Identifier: MONDO:0008297

Genes (1):
- PPOX (protoporphyrinogen oxidase): definitive (semidominant, Ambry Genetics); strong (semidominant, ClinGen) PMID:8673113 PMID:8852667; strong (autosomal dominant, Genomics England PanelApp); strong (autosomal recessive, Genomics England PanelApp); 3 more
